Organism: Xenopus tropicalis
Source: Gene Ontology annotations
Aspect: biological process
Evidence codes: IBA biological aspect of ancestor; IEA electronic annotation

Genes annotated directly (5):
- LOC100498399 (catechol O-methyltransferase A): involved in, IBA
- comt.2 (catechol-O-methyltransferase gene 2): acts upstream of or within, IEA | involved in, IBA
- tomt (transmembrane O-methyltransferase homolog): involved in, IBA
- comt (catechol-O-methyltransferase): acts upstream of or within, IEA | involved in, IBA
- LOC100135405 (uncharacterized LOC100135405): acts upstream of or within, IEA | involved in, IBA

Further genes annotated to more specific terms (4):
fbxw8, th, th2, dbh

GO term: dopamine metabolic process
The chemical reactions and pathways involving dopamine, a catecholamine neurotransmitter and a metabolic precursor of noradrenaline and adrenaline.
Identifier: GO:0042417
Synonyms: dopamine metabolism
Parent terms: is a catecholamine metabolic process
Child terms with annotated genes: dopamine biosynthetic process (3); dopamine catabolic process (1)
